Phenotype: Infantile onset (part 4 of 5)
Species: Homo sapiens
Database: Human Phenotype Ontology gene annotations
Description: Onset of signs or symptoms of disease between 28 days to one year of life.
Identifier: HP:0003593
Synonyms: Onset in first year of life; Onset in infancy
Parent terms: is a Pediatric onset

Genes with this phenotype in their diseases, continued:
- NSD1: Sotos syndrome (OMIM:117550, 1/1)
- NSD2 (nuclear receptor binding SET domain protein 2): Rauch-Steindl syndrome (OMIM:619695, 1/1)
- NSRP1 (nuclear speckle splicing regulatory protein 1): neurodevelopmental disorder with spasticity, seizures, and brain abnormalities (OMIM:620001, 3/6)
- NSUN2: intellectual developmental disorder, autosomal recessive 5 (OMIM:611091, 3/3)
- NSUN3: combined oxidative phosphorylation deficiency 48 (OMIM:619012, 2/2)
- NSUN6 (NOP2/Sun RNA methyltransferase 6): intellectual developmental disorder, autosomal recessive 82 (OMIM:620779, 1/2)
- NT5C2: hereditary spastic paraplegia 45 (OMIM:613162, 2/2)
- NTN1: mirror movements 1 (OMIM:157600)
- NTRK1: hereditary sensory and autonomic neuropathy type 4 (OMIM:256800)
- NTRK2: obesity, hyperphagia, and developmental delay (OMIM:613886, 1/1)
- NUP62 (nucleoporin 62): familial infantile bilateral striatal necrosis (OMIM:271930)
- OAS1: pulmonary alveolar proteinosis with hypogammaglobulinemia (OMIM:618042, 5/5)
- OCLN: pseudo-TORCH syndrome 1 (OMIM:251290, 2/4)
- OFD1: Simpson-Golabi-Behmel syndrome type 2 (OMIM:300209, 1/3)
- OGDH: oxoglutaricaciduria (OMIM:203740, 2/2)
- OPA1: mitochondrial DNA depletion syndrome 14 (OMIM:621481, 1/2); Behr syndrome (OMIM:210000, 1/6)
- OPHN1: intellectual developmental disorder, X-linked, syndromic, Billuart type (OMIM:300486)
- OSTM1: autosomal recessive osteopetrosis 5 (OMIM:259720, 3/3)
- OTC: ornithine carbamoyltransferase deficiency (OMIM:311250, 8/68)
- OTUD7A: neurodevelopmental disorder with hypotonia and seizures (OMIM:620790, 1/1)
- OTULIN: autoinflammation, panniculitis, and dermatosis syndrome, autosomal dominant (OMIM:621030, 1/2); autoinflammation, panniculitis, and dermatosis syndrome, autosomal recessive (OMIM:617099, 3/3)
- P4HB: Cole-Carpenter syndrome 1 (OMIM:112240, 2/2)
- PACS2: developmental and epileptic encephalopathy, 66 (OMIM:618067, 2/14)
- PACSIN3 (protein kinase C and casein kinase substrate in neurons 3): congenital myopathy 27 (OMIM:621343, 1/3)
- PAK1: intellectual developmental disorder with macrocephaly, seizures, and speech delay (OMIM:618158)
- PANK2: pantothenate kinase-associated neurodegeneration (OMIM:234200, 2/16)
- PARN: dyskeratosis congenita, autosomal recessive 6 (OMIM:616353)
- PC (pyruvate carboxylase): pyruvate carboxylase deficiency disease (OMIM:266150, 10/17)
- PCDH12: diencephalic-mesencephalic junction dysplasia syndrome 1 (OMIM:251280)
- PCDH19: developmental and epileptic encephalopathy, 9 (OMIM:300088, 1/3)
- PCDHGC4: neurodevelopmental disorder with poor growth and skeletal anomalies (OMIM:619880)
- PCK1: phosphoenolpyruvate carboxykinase deficiency, cytosolic (OMIM:261680, 1/1)
- PCLO: pontocerebellar hypoplasia type 3 (OMIM:608027, 4/4)
- PCNA: ataxia-telangiectasia-like disorder 2 (OMIM:615919, 4/4)
- PCYT1A: Congenital Generalized Lipodystrophy Type 5 (OMIM:620680, 1/2); spondylometaphyseal dysplasia-cone-rod dystrophy syndrome (OMIM:608940, 4/4)
- PDE10A (phosphodiesterase 10A): infantile-onset generalized dyskinesia with orofacial involvement (OMIM:616921)
- PDE2A (phosphodiesterase 2A): intellectual developmental disorder with paroxysmal dyskinesia or seizures (OMIM:619150, 3/3)
- PDGFRB: myofibromatosis, infantile, 1 (OMIM:228550)
- PDHA1: pyruvate dehydrogenase E1-alpha deficiency (OMIM:312170, 1/1)
- PDZD7: hearing loss, autosomal recessive 57 (OMIM:618003)
- PDZD8: intellectual developmental disorder with autism and dysmorphic facies (OMIM:620021)
- PERP: Olmsted syndrome 2 (OMIM:619208, 4/4)
- PET100: mitochondrial complex IV deficiency, nuclear type 12 (OMIM:619055, 10/10)
- PEX1: peroxisome biogenesis disorder 1A (Zellweger) (OMIM:214100, 2/2); Heimler syndrome 1 (OMIM:234580, 14/14)
- PEX12: peroxisome biogenesis disorder type 3B (OMIM:266510, 1/1)
- PEX14: peroxisome biogenesis disorder 13A (Zellweger) (OMIM:614887, 2/2)
- PEX16: peroxisome biogenesis disorder 8B (OMIM:614877, 2/4)
- PEX2 (peroxisomal biogenesis factor 2): peroxisome biogenesis disorder 5B (OMIM:614867, 1/1)
- PGAP1: intellectual disability, autosomal recessive 42 (OMIM:615802, 1/2)
- PGAP2: hyperphosphatasia with impaired intellectual development syndrome 3 (OMIM:614207, 1/2)
- PGAP3: hyperphosphatasia with impaired intellectual development syndrome 4 (OMIM:615716, 5/5)
- PGBD5: neurodevelopmental disorder with seizures, hypotonia, and variable spasticity (OMIM:621482, 10/10)
- PGM2L1: neurodevelopmental disorder with hypotonia, dysmorphic facies, and skin abnormalities (OMIM:620191, 4/4)
- PHEX: X-linked dominant hypophosphatemic rickets (OMIM:307800, 1/1)
- PHIP (PHIP subunit of CUL4-Ring ligase complex): PHIP-related behavioral problems-intellectual disability-obesity-dysmorphic features syndrome (OMIM:617991)
- PHKA2: glycogen storage disease IXa1 (OMIM:306000, 4/13)
- PHKB: glycogen storage disease IXb (OMIM:261750)
- PHKG2: glycogen storage disease IXc (OMIM:613027, 3/3)
- PHOX2B: central hypoventilation syndrome, congenital, 1, with or without Hirschsprung disease (OMIM:209880, 8/10)
- PI4K2A: neurodevelopmental disorder with hyperkinetic movements, seizures, and structural brain abnormalities (OMIM:620732, 4/4)
- PI4KA: hereditary spastic paraplegia 84 (OMIM:619621, 1/2); Gastrointestinal Defects and Immunodeficiency Syndrome 2 (OMIM:619708, 2/14)
- PIDD1: intellectual developmental disorder, autosomal recessive 75, with neuropsychiatric features and variant lissencephaly (OMIM:619827, 4/9)
- PIGA: multiple congenital anomalies-hypotonia-seizures syndrome 2 (OMIM:300868, 10/10); NEURODEVELOPMENTAL DISORDER WITH EPILEPSY AND HEMOCHROMATOSIS (OMIM:301072, 6/6)
- PIGC: glycosylphosphatidylinositol biosynthesis defect 16 (OMIM:617816, 3/3)
- PIGG: intellectual disability, autosomal recessive 53 (OMIM:616917, 4/5)
- PIGK (phosphatidylinositol glycan anchor biosynthesis class K): neurodevelopmental disorder with hypotonia and cerebellar atrophy, with or without seizures (OMIM:618879)
- PIGL: CHIME syndrome (OMIM:280000, 2/2)
- PIGM (phosphatidylinositol glycan anchor biosynthesis class M): hypercoagulability syndrome due to glycosylphosphatidylinositol deficiency (OMIM:610293, 2/3)
- PIGP: developmental and epileptic encephalopathy, 55 (OMIM:617599)
- PIGS: glycosylphosphatidylinositol biosynthesis defect 18 (OMIM:618143, 6/6)
- PIGT: multiple congenital anomalies-hypotonia-seizures syndrome 3 (OMIM:615398)
- PIGW: hyperphosphatasia with intellectual disability syndrome 5 (OMIM:616025, 1/1)
- PIK3CD: immunodeficiency 14b, autosomal recessive (OMIM:619281, 1/2)
- PIK3R1: agammaglobulinemia 7, autosomal recessive (OMIM:615214, 1/1); immunodeficiency 36 with lymphoproliferation (OMIM:616005, 2/4)
- PINK1: autosomal recessive early-onset Parkinson disease 6 (OMIM:605909)
- PITRM1: spinocerebellar ataxia, autosomal recessive 30 (OMIM:619405, 2/4)
- PKHD1: polycystic kidney disease 4 (OMIM:263200, 4/16)
- PLAA: neurodevelopmental disorder with progressive microcephaly, spasticity, and brain anomalies (OMIM:617527, 7/7)
- PLAAT3: lipodystrophy, familial partial, type 9 (OMIM:620683, 1/5)
- PLCB1: developmental and epileptic encephalopathy, 12 (OMIM:613722, 1/1)
- PLCE1: nephrotic syndrome, type 3 (OMIM:610725, 7/14)
- PLCG2: autoinflammation-PLCG2-associated antibody deficiency-immune dysregulation (OMIM:614878, 2/2); familial cold autoinflammatory syndrome 3 (OMIM:614468)
- PLEKHG2: leukodystrophy and acquired microcephaly with or without dystonia; (OMIM:616763)
- PLG: hypoplasminogenemia (OMIM:217090, 11/12)
- PLP1: Pelizaeus-Merzbacher spectrum disorder (OMIM:312080, 9/9); hereditary spastic paraplegia 2 (OMIM:312920, 2/10)
- PLPBP (pyridoxal phosphate binding protein): epilepsy, early-onset, vitamin B6-dependent (OMIM:617290, 1/7)
- PLS1: hearing loss, autosomal dominant 76 (OMIM:618787)
- PLXND1 (plexin D1): congenital heart defects, multiple types, 9 (OMIM:620294, 2/6)
- PMM2: PMM2-congenital disorder of glycosylation (OMIM:212065, 19/23)
- PMP22: Charcot-Marie-Tooth disease type 3 (OMIM:145900, 1/1)
- PMPCA: autosomal recessive spinocerebellar ataxia 2 (OMIM:213200, 27/27)
- PMPCB: multiple mitochondrial dysfunctions syndrome 6 (OMIM:617954, 4/5)
- PNKD: paroxysmal nonkinesigenic dyskinesia 1 (OMIM:118800)
- PNP: purine nucleoside phosphorylase deficiency (OMIM:613179, 1/1)
- PNPT1: combined oxidative phosphorylation defect type 13 (OMIM:614932, 2/2)
- POC1B: cone-rod dystrophy 20 (OMIM:615973, 1/2)
- POGZ: intellectual disability-microcephaly-strabismus-behavioral abnormalities syndrome (OMIM:616364, 15/18)
- POLD1: immunodeficiency 120 (OMIM:620836, 1/3)
- POLD3: immunodeficiency 122 (OMIM:620869, 2/2)
- POLE: intrauterine growth retardation, metaphyseal dysplasia, adrenal hypoplasia congenita, genital anomalies, and immunodeficiency (OMIM:618336, 1/15)
- POLG: mitochondrial DNA depletion syndrome 4a (OMIM:203700, 1/3); mitochondrial DNA depletion syndrome 4b (OMIM:613662)
- POLG2: mitochondrial DNA depletion syndrome 16 (hepatic type) (OMIM:618528, 1/1)
- POLH: xeroderma pigmentosum variant type (OMIM:278750, 1/1)
- POLR1A: leukodystrophy, hypomyelinating, 27 (OMIM:620675, 1/2); acrofacial dysostosis Cincinnati type (OMIM:616462, 1/17)
- POLR1C: leukodystrophy, hypomyelinating, 11 (OMIM:616494, 4/8)
- POLR3A: leukodystrophy, hypomyelinating, 7, with or without oligodontia and/or hypogonadotropic hypogonadism (OMIM:607694, 2/19)
- POLR3B: leukodystrophy, hypomyelinating, 7, with or without oligodontia and/or hypogonadotropic hypogonadism (OMIM:607694, 2/19); Charcot-Marie-Tooth disease, demyelinating, IIA 1I (OMIM:619742, 4/6)
- POLR3K: leukodystrophy, hypomyelinating, 21 (OMIM:619310, 2/2)
- POLRMT: combined oxidative phosphorylation deficiency 55 (OMIM:619743, 2/8)
- POMC: obesity due to pro-opiomelanocortin deficiency (OMIM:609734, 1/2)
- POMGNT2: muscular dystrophy-dystroglycanopathy type C8 (OMIM:618135, 2/3)
- POMK: muscular dystrophy-dystroglycanopathy type C12 (OMIM:616094, 2/2)
- POMT1 (protein O-mannosyltransferase 1): muscular dystrophy-dystroglycanopathy (congenital with impaired intellectual development), type B, 1 (OMIM:613155)
- POMT2: autosomal recessive limb-girdle muscular dystrophy type 2N (OMIM:613158)
- POU1F1: pituitary hormone deficiency, combined, 1 (OMIM:613038, 1/1)
- PPA2: sudden cardiac failure, infantile (OMIM:617222, 2/7)
- PPCS: cardiomyopathy, dilated, 2c (OMIM:618189, 1/5)
- PPIB: osteogenesis imperfecta type 9 (OMIM:259440, 1/2)
- PPP1R13L: arrhythmogenic cardiomyopathy with variable ectodermal abnormalities (OMIM:620519, 6/13)
- PPP2CA: Houge-Janssens syndrome 3 (OMIM:618354, 4/9)
- PPP3CA: developmental and epileptic encephalopathy 91 (OMIM:617711, 3/6)
- PRDM12 (PR/SET domain 12): congenital insensitivity to pain-hypohidrosis syndrome (OMIM:616488, 17/18)
- PRDM13: cerebellar dysfunction, impaired intellectual development, and hypogonadotropic hypogonadism (OMIM:619761, 3/3)
- PRDX1: methylmalonic aciduria and homocystinuria type cblC (OMIM:277400, 133/175)
- PRF1: familial hemophagocytic lymphohistiocytosis 2 (OMIM:603553, 23/23)
- PRKACG: platelet-type bleeding disorder 19 (OMIM:616176, 2/2)
- PRKAR1B: Marbach-Schaaf neurodevelopmental syndrome (OMIM:619680, 3/6)
- PRKDC: severe combined immunodeficiency due to DNA-PKcs deficiency (OMIM:615966, 1/1)
- PRKG2: spondylometaphyseal dysplasia, pagnamenta type (OMIM:619638, 1/3)
- PROC: thrombophilia due to protein C deficiency, autosomal recessive (OMIM:612304, 1/9)
- PRRT2: seizures, benign familial infantile, 2 (OMIM:605751, 67/67)
- PRX: Charcot-Marie-Tooth disease type 3 (OMIM:145900, 1/1)
- PSAP: Krabbe disease due to saposin A deficiency (OMIM:611722, 1/1)
- PSKH1: cholestasis, progressive familial intrahepatic, 13 (OMIM:620962, 1/6)
- PSMB8: proteasome-associated autoinflammatory syndrome 1 (OMIM:256040, 1/3)
- PSMB9: proteasome-associated autoinflammatory syndrome 6 (OMIM:620796, 1/1)
- PSMC1: neurodevelopmental disorder with poor growth, spastic tetraplegia, and hearing loss (OMIM:620071, 3/3)
- PSMG2: proteasome-associated autoinflammatory syndrome 4 (OMIM:619183, 1/1)
- PSPH: PSPH deficiency (OMIM:614023)
- PTCHD1: autism, susceptibility to, X-linked 4 (OMIM:300830)
- PTEN (phosphatase and tensin homolog): macrocephaly-autism syndrome (OMIM:605309, 3/3)
- PTF1A: pancreatic agenesis 2 (OMIM:615935, 3/14)
- PTH: hypoparathyroidism, familial isolated 1 (OMIM:146200, 2/2)
- PTPMT1: neurodevelopmental disorder with ataxia and brain abnormalities (OMIM:621199, 1/6)
- PTPRC: immunodeficiency 105 (OMIM:619924, 2/2)
- PTPRQ: autosomal recessive nonsyndromic hearing loss 84A (OMIM:613391)
- PTRH2: neurologic, endocrine, and pancreatic disease, multisystem, infantile-onset 1 (OMIM:616263, 1/2)
- PTS: BH4-deficient hyperphenylalaninemia A (OMIM:261640)
- PUM1: neurodevelopmental disorder with motor abnormalities, seizures, and facial dysmorphism (OMIM:620719, 2/2)
- PURA: PURA-related severe neonatal hypotonia-seizures-encephalopathy syndrome due to a point mutation (OMIM:616158, 2/7)
- PUS1: myopathy, lactic acidosis, and sideroblastic anemia 1 (OMIM:600462, 1/2)
- PUS3: severe growth deficiency-strabismus-extensive dermal melanocytosis-intellectual disability syndrome (OMIM:617051, 3/3)
- PUS7: intellectual developmental disorder with abnormal behavior, microcephaly, and short stature (OMIM:618342, 2/3)
- PYROXD1: myofibrillar myopathy 8 (OMIM:617258, 2/9)
- QARS1: diffuse cerebral and cerebellar atrophy - intractable seizures - progressive microcephaly syndrome (OMIM:615760, 1/4)
- QDPR: dihydropteridine reductase deficiency (OMIM:261630)
- RAB11B: neurodevelopmental disorder with ataxic gait, absent speech, and decreased cortical white matter (OMIM:617807, 5/5)
- RAB27A: Griscelli syndrome type 2 (OMIM:607624, 11/11)
- RAC1: intellectual developmental disorder, autosomal dominant 48 (OMIM:617751, 1/7)
- RAD51: mirror movements 2 (OMIM:614508); mirror movements 1 (OMIM:157600)
- RAG1 (recombination activating 1): Alpha/Beta T-Cell Lymphopenia with Gamma/Delta T-Cell Expansion, Severe Cytomegalovirus Infection, and Autoimmunity (OMIM:609889, 4/4); Omenn syndrome (OMIM:603554, 1/1); combined cellular and humoral immune defects with granulomas (OMIM:233650)
- RAG2: Omenn syndrome (OMIM:603554, 1/1); combined cellular and humoral immune defects with granulomas (OMIM:233650)
- RANBP2: familial acute necrotizing encephalopathy (OMIM:608033)
- RAP1GDS1: Alfadhel syndrome (OMIM:620655, 3/4)
- RARS1: leukodystrophy, hypomyelinating, 9 (OMIM:616140, 4/4)
- RBCK1: polyglucosan body myopathy 1 with or without immunodeficiency (OMIM:615895, 1/3)
- RBSN (rabenosyn, RAB effector): Kariminejad neurodevelopmental syndrome (OMIM:620937, 4/4)
- RCC1: infection-induced acute-onset axonal neuropathy (OMIM:621333, 18/23)
- RDX (radixin): autosomal recessive nonsyndromic hearing loss 24 (OMIM:611022)
- RECQL (RecQ like helicase): RECON progeroid syndrome (OMIM:620370, 3/3)
- RELB: immunodeficiency 53 (OMIM:617585, 3/3)
- REPS1: neurodegeneration with brain iron accumulation 7 (OMIM:617916, 2/2)
- RERE: neurodevelopmental disorder with or without anomalies of the brain, eye, or heart (OMIM:616975)
- REST: Wilms tumor 6 (OMIM:616806, 4/18)
- RETREG1 (reticulophagy regulator 1): neuropathy, hereditary sensory and autonomic, type 2A (OMIM:201300)
- RFC4: Morimoto-Ryu-Malicdan neuromuscular syndrome (OMIM:621010, 3/9)
- RFT1: RFT1-congenital disorder of glycosylation (OMIM:612015, 3/3)
- RFX5: MHC class II deficiency 5 (OMIM:620818, 2/2); MHC class II deficiency 3 (OMIM:620816, 8/8)
- RFX7: intellectual developmental disorder, autosomal dominant 71, with behavioral abnormalities (OMIM:620330)
- RFXANK: MHC class II deficiency 2 (OMIM:620815, 13/17)
- RFXAP: MHC class II deficiency 4 (OMIM:620817, 3/4)
- RHOBTB2: developmental and epileptic encephalopathy, 64 (OMIM:618004, 7/10)
- RIN2: RIN2 syndrome (OMIM:613075, 1/1)
- RINT1: infantile liver failure syndrome 3 (OMIM:618641)
- RIPK1: immunodeficiency 57 (OMIM:618108, 1/4)
- RLBP1: Newfoundland cone-rod dystrophy (OMIM:607476, 26/26)
- RLIM: intellectual disability, X-linked 61 (OMIM:300978, 4/4)
- RMRP: cartilage-hair hypoplasia (OMIM:250250, 9/42)
- RNASEH2A: Aicardi-Goutieres syndrome 4 (OMIM:610333)
- RNASET2 (ribonuclease T2): cystic leukoencephalopathy without megalencephaly (OMIM:612951, 7/7)
- RNF31: immunodeficiency 115 with autoinflammation (OMIM:620632, 1/1)
- RNH1: encephalitis, acute, infection-induced, susceptibility to, 12 (OMIM:620461, 4/8)
- RNPC3: isolated growth hormone deficiency, type 5 (OMIM:618160, 3/3)
- RNU12: autosomal recessive spinocerebellar ataxia 33 (OMIM:620208, 6/6)
- RNU2-2: developmental and epileptic encephalopathy 119 (OMIM:621304, 18/22)
- RNU4ATAC: microcephalic osteodysplastic primordial dwarfism type I (OMIM:210710, 1/10)
- RNU5B-1: neurodevelopmental disorder with seizures and joint laxity (OMIM:621302, 1/6)
- RNU6ATAC (RNA, U6atac small nuclear): Mendez-Johnson immunoneurologic syndrome (OMIM:621585, 1/3)
- ROBO3 (roundabout guidance receptor 3): gaze palsy, familial horizontal, with progressive scoliosis 1 (OMIM:607313, 1/2)
- ROR1: hearing loss, autosomal recessive 108 (OMIM:617654)
- RORB: epilepsy, idiopathic generalized, susceptibility to, 15 (OMIM:618357, 1/20)
- RORC: autosomal recessive mendelian susceptibility to mycobacterial diseases due to complete RORgamma receptor deficiency (OMIM:616622, 6/7)
- RPE65: Leber congenital amaurosis 2 (OMIM:204100, 14/14)
- RPGRIP1: Leber congenital amaurosis 6 (OMIM:613826, 42/53); cone-rod dystrophy 13 (OMIM:608194, 3/13)
- RPGRIP1L (RPGRIP1 like): COACH Syndrome 3 (OMIM:619113, 2/2)
- RPL21: hypotrichosis 12 (OMIM:615885, 13/13)
- RPL35A: Diamond-Blackfan anemia 5 (OMIM:612528)
- RPL3L: cardiomyopathy, dilated, 2D (OMIM:619371, 9/12)
- RPS10: Diamond-Blackfan anemia 9 (OMIM:613308, 2/4)
- RPS19: Diamond-Blackfan anemia 1 (OMIM:105650)
- RPS26: Diamond-Blackfan anemia 10 (OMIM:613309, 4/4)
- RPS29: Diamond-Blackfan anemia 13 (OMIM:615909, 1/6)
- RPS6KA3: Coffin-Lowry syndrome (OMIM:303600, 1/1)
- RPSA: familial isolated congenital asplenia (OMIM:271400)
- RRAGC: Long-Olsen-Distelmaier syndrome (OMIM:620609, 2/3)
- RRAGD: hypomagnesemia 7, renal, with or without dilated cardiomyopathy (OMIM:620152, 2/9)
- RSPRY1: progressive spondyloepimetaphyseal dysplasia-short stature-short fourth metatarsals-intellectual disability syndrome (OMIM:616723, 1/1)
- RSRC1: intellectual developmental disorder, autosomal recessive 70 (OMIM:618402, 5/5)
- RUBCN: autosomal recessive spinocerebellar ataxia 15 (OMIM:615705, 2/3)
- RUSC2 (RUN and SH3 domain containing 2): intellectual developmental disorder, autosomal recessive 61 (OMIM:617773)
- RYR1: central core myopathy (OMIM:117000, 8/8)
- S1PR2: autosomal recessive nonsyndromic hearing loss 68 (OMIM:610419)
- SACS: Charlevoix-Saguenay spastic ataxia (OMIM:270550)
- SAMD9: MIRAGE syndrome (OMIM:617053, 1/11); normophosphatemic familial tumoral calcinosis (OMIM:610455, 8/8)
- SAMHD1: Aicardi-Goutieres syndrome 5 (OMIM:612952, 11/16); chilblain lupus 2 (OMIM:614415, 1/2)
- SAR1B: chylomicron retention disease (OMIM:246700)
- SARS1: neurodevelopmental disorder with microcephaly, ataxia, and seizures (OMIM:617709, 4/4)
- SARS2: hyperuricemia-pulmonary hypertension-renal failure-alkalosis syndrome (OMIM:613845, 3/3)
- SASH1: pigmentation defects-palmoplantar keratoderma-skin carcinoma syndrome (OMIM:618373, 2/2); dyschromatosis universalis hereditaria 1 (OMIM:127500)
- SATB2: chromosome 2q32-q33 deletion syndrome (OMIM:612313, 1/1)
- SCAF4: Fliedner-Zweier syndrome (OMIM:620511, 9/10)
- SCN11A: familial episodic pain syndrome with predominantly lower limb involvement (OMIM:615552)
- SCN1A: developmental and epileptic encephalopathy, 6A (OMIM:607208, 7/7); developmental and epileptic encephalopathy 6B (OMIM:619317, 9/9)
- SCN1B: developmental and epileptic encephalopathy, 52 (OMIM:617350, 1/1)
- SCN2A: developmental and epileptic encephalopathy, 11 (OMIM:613721); seizures, benign familial infantile, 3 (OMIM:607745, 10/10)
- SCN3A: developmental and epileptic encephalopathy, 62 (OMIM:617938, 2/6)
- SCN4A: hyperkalemic periodic paralysis (OMIM:170500); hypokalemic periodic paralysis, type 1 (OMIM:170400, 1/1); congenital myasthenic syndrome 16 (OMIM:614198, 1/1); 1 more
- SCN8A: seizures, benign familial infantile, 5 (OMIM:617080, 8/16); developmental and epileptic encephalopathy, 13 (OMIM:614558, 7/9)
- SCN9A: neuropathy, hereditary sensory and autonomic, type 2A (OMIM:201300)
- SCO1: mitochondrial complex IV deficiency, nuclear type 1 (OMIM:220110, 2/2)
- SCO2: cardioencephalomyopathy, fatal infantile, due to cytochrome c oxidase deficiency 1 (OMIM:604377, 16/22); mitochondrial complex IV deficiency, nuclear type 1 (OMIM:220110, 2/2)
- SCYL1 (SCY1 like pseudokinase 1): acute infantile liver failure-cerebellar ataxia-peripheral sensory motor neuropathy syndrome (OMIM:616719, 2/3)
- SDHA: mitochondrial complex II deficiency, nuclear type 1 (OMIM:252011, 1/1); dilated cardiomyopathy 1GG (OMIM:613642, 12/15)
- SDHAF1: mitochondrial complex 2 deficiency, nuclear type 2 (OMIM:619166, 7/7)
- SDHB: mitochondrial complex 2 deficiency, nuclear type 4 (OMIM:619224, 2/5)
- SDHD: Mitochondrial Complex II Deficiency Nuclear Type 3 (OMIM:619167, 1/1)
- SEC23B: congenital dyserythropoietic anemia type 2 (OMIM:224100, 6/33)
- SEC61A1: severe congenital neutropenia 11 (OMIM:620674, 1/1); immunodeficiency, common variable, 15 (OMIM:620670, 4/10); hyperuricemic nephropathy, familial juvenile type 4 (OMIM:617056, 1/1)
- SEL1L: progressive ataxia absent speech neurodevelopmental disorder with poor growth and dysmorphic facies (OMIM:621067, 5/5)
- SELENBP1: extraoral halitosis due to methanethiol oxidase deficiency (OMIM:618148, 1/4)
- SELENON: rigid spine muscular dystrophy 1 (OMIM:602771, 11/17)
- SEMA7A: cholestasis, progressive familial intrahepatic, 11 (OMIM:619874, 1/1)
- SEPSECS: pontocerebellar hypoplasia type 2D (OMIM:613811)
- SERPINB7: palmoplantar keratoderma, Nagashima type (OMIM:615598, 2/13)
- SERPINB8: peeling skin syndrome 5 (OMIM:617115, 7/7)
- SERPINF1: osteogenesis imperfecta type 6 (OMIM:613982, 3/3)
- SET: intellectual developmental disorder, autosomal dominant 58 (OMIM:618106)
- SETBP1: intellectual developmental disorder, autosomal dominant 29 (OMIM:616078, 4/4)
- SETD1A: neurodevelopmental disorder with speech impairment and dysmorphic facies (OMIM:619056)
- SETD5: intellectual disability-facial dysmorphism syndrome due to SETD5 haploinsufficiency (OMIM:615761, 2/2)
- SGCD: dilated cardiomyopathy 1L (OMIM:606685, 1/7)
- SGPL1: nephrotic syndrome 14 (OMIM:617575, 6/8)
- SGSM3 (small G protein signaling modulator 3): autosomal recessive intellectual developmental disorder 84 (OMIM:620401, 1/2)
- SH2B3 (SH2B adaptor protein 3): myelofibrosis (OMIM:254450, 2/2)
- SH3KBP1: immunodeficiency 61 (OMIM:300310, 2/2)
- SH3TC2: Charcot-Marie-Tooth disease type 4C (OMIM:601596, 7/17)
- SHARPIN: autoinflammation with episodic fever and immune dysregulation (OMIM:620795, 1/2)
- SHQ1: dystonia 35, childhood-onset (OMIM:619921, 2/2); neurodevelopmental disorder with dystonia and seizures (OMIM:619922, 2/2)
- SI: congenital sucrase-isomaltase deficiency (OMIM:222900, 1/1)
- SIL1: Marinesco-Sjogren syndrome (OMIM:248800, 12/15)
- SIN3A: chromosome 15q24 deletion syndrome (OMIM:613406, 8/12)
- SKIC2: trichohepatoenteric syndrome 2 (OMIM:614602)
- SLC11A2: microcytic anemia with liver iron overload (OMIM:206100, 1/1)
- SLC12A5: developmental and epileptic encephalopathy, 34 (OMIM:616645)
- SLC12A6: Charcot-Marie-Tooth disease, axonal, IIa 2II (OMIM:620068, 1/1)
- SLC16A1: ketoacidosis due to monocarboxylate transporter-1 deficiency (OMIM:616095, 1/9)
- SLC18A2: brain dopamine-serotonin vesicular transport disease (OMIM:618049, 1/1)
- SLC18A3: congenital myasthenic syndrome 21 (OMIM:617239, 2/2)
- SLC19A1: immunodeficiency 114 (OMIM:620603, 3/4)
- SLC1A2: developmental and epileptic encephalopathy, 41 (OMIM:617105, 1/3)
- SLC1A3: episodic ataxia type 6 (OMIM:612656, 1/1)
- SLC1A4: spastic tetraplegia-thin corpus callosum-progressive postnatal microcephaly syndrome (OMIM:616657, 2/2)
- SLC25A1: myasthenic syndrome, congenital, 23, presynaptic (OMIM:618197, 2/3)
- SLC25A12: developmental and epileptic encephalopathy, 39 (OMIM:612949, 2/3)
- SLC25A15: ornithine translocase deficiency (OMIM:238970, 1/2)
- SLC25A26: combined oxidative phosphorylation deficiency 28 (OMIM:616794)
- SLC25A36: hyperinsulinemic hypoglycemia, familial, 8 (OMIM:620211, 3/3)
- SLC25A38: sideroblastic anemia 2 (OMIM:205950)
- SLC25A42: metabolic crises, recurrent, with variable encephalomyopathic features and neurologic regression (OMIM:618416, 1/1)
- SLC26A3: congenital secretory chloride diarrhea 1 (OMIM:214700, 4/5)
- SLC2A1: childhood onset GLUT1 deficiency syndrome 2 (OMIM:612126, 2/4); encephalopathy due to GLUT1 deficiency (OMIM:606777, 2/3); Stomatin-Deficient Cryohydrocytosis with Mental Retardation, Seizures, Cataracts, and Massive Hepatosplenomegaly (OMIM:608885)
- SLC2A10: arterial tortuosity syndrome (OMIM:208050, 5/16)
- SLC2A2: glycogen storage disease due to GLUT2 deficiency (OMIM:227810, 1/3)
